Organism: Homo sapiens
Source: HGNC gene groups

Members (6):
PAGE3, PAGE2B, PAGE1, PAGE4, PAGE2, PAGE5

Gene group: PAGE family (PAGE)
Identifier: HGNC group 1846
